Organism: Homo sapiens
Source: ChEA3 tissue library, endocrine glands
Content: genes co-expressed with the factor in samples of this tissue

Co-expressed genes (300):
AC007875.2, AC010547.9, BMS1P3, CAPN3, RP11-73B2.6, RP11-204M4.2, RP11-382B18.5, RP11-266K4.1, RP3-465N24.5, ENPP7P4, RP11-303G3.6, RPSAP41, XXBAC-BPG32J3.20, TDH, RP11-495P10.10, PPP1R2, RNY4P13, RP11-403I13.4, RP11-23J9.6, RPS21P4, GUCY2C, TRBV27, DEFB109A, CTD-2547E10.6, ANKRD62P1,
BP-2171C21.2, DDN, CXorf51B, PPP1R2B, MRPL35P3, RP11-794P6.2, RP11-369J21.13, NBPF5P, DEFB109D, RP11-23J9.7, PARP4P3, ZNF705EP, KIZ, RP5-937E21.8, HCG27, ADAM7, RP1-172N19.1, CATSPERZ, RP11-84A14.6, RP11-141C7.2, AC096579.13, UGT2B17, ENPP7P1, CCDC179, TEX21P,
CALML3, PRB3, ZNF705A, ALX3, HSFY2, RP11-248C1.3, AC090958.5, AC092835.2, BMS1P21, RP11-903H12.5, RP11-141C7.5, C16orf82, PFN1P6, RP11-402G3.5, KIAA0040, IFNG, TSSK1B, FAM236A, RPL23AP1, SLC25A24P1, RP11-249L12.1, CTD-2313N18.7, RP11-322E11.6, RP11-343C2.7, RP11-402G3.3,
ALG1L2, RP11-262H14.11, RP11-322N21.2, PCBP2, TRGV2, PGBD4P3, SAA2-SAA4, MIPEPP3, GREP1, DEFB109B, CFAP99, OR6E1P, ENPP7P3, XX-FW81066F1.2, H3-4, RP11-119D9.4, RP11-96L14.8, RNASE11, OR2C3, RNF2P1, CTD-2285G11.1, RP5-905H7.10, TP53TG3, RP11-403F21.4, ULK4P1,
TUBA3C, RP11-508N22.9, RP11-551L14.8, AC213203.1, SPINK7, CYP4F25P, RP11-206L10.8, PPP1R2P1, KLRA1P, PRSS51, MICE, TRPC5OS, SYNM, BMS1P4, CH17-472G23.1, IFITM4P, RP11-392E22.5, C5orf67, CLDN34, RP11-50E11.2, MCHR2, MT1X, REP15, ACOT6, OFD1P6Y,
RP11-55J15.2, SCAMP1, PPP1R2P2, OR10R2, ZNF518A, CLEC12B, AC005779.2, AC098826.5, RP11-403P17.5, HMGB1P35, RP11-645C24.4, RP11-295P9.13, CDR1, TUBA3D, DEFB131A, CDIPTOSP, ATE1OSP, ADAM5, CCPG1, COCH, SSPN, MAL2, LY6L, MMP12, MBL1P,
ZBTB32, RP11-104H15.12, RP11-368M16.7, TEX12, PFN1P4, RP4-777O23.3, XXBAC-BPG181B23.6, AC009120.3, GS1-259H13.13, TTC36, AC131097.4, LA16C-306E5.2, CD99P1, ANTXRL, TRGV3, SMURF2P1, AL450992.6, MT1DP, PFN1P3, RP11-123K3.4, RP11-77K12.5, MED28P7, ANKRD18DP, RP11-146B14.1, RP11-27I1.4,
DES, OR10R3P, BBOF1, ADGRG3, BMS1P7, LILRA3, IL21, ANTXRLP1, ZNF337, RNASE4, RP11-506K19.1, RP11-213G2.1, KCNJ10, RP11-702H23.2, HAPSTR1, LDC1P, CTD-2666L21.1, VPS11, RP11-236F9.2, PTCHD3P1, VXN, RP11-451G4.2, RP11-746M1.2, ZCCHC18, RBBP4P2,
NBPF4, RNASE2, PRM2, PDZK1P1, KRT89P, RP11-611O2.3, RPSAP65, ATXN3L, SPEM1, CST13P, CMTM2, PLGLB2, ANG, SORD2P, IDI2, RP11-131M6.1, RP13-33H18.1, FRG2KP, GRIP2, CTD-2134P3.2, RP11-419C5.2, RP11-885B4.2, RP11-407P15.1, MGAM2, NKAPP1,
CXorf49, CXorf49B, RBMY1A1, NUDT3, TTC4P1, AC018804.6, GFOD3P, RP11-553K23.2, FXYD6-FXYD2, STRIP1, LMAN1L, RPL23AP51, RP11-106M3.2, DNAJB8, ABHD16A, IGHE, C1QTNF9B, DPYS, RP11-815J4.6, RP11-43F13.1, AC007272.3, TMEM202, AP005242.1, TMED11P, AC027682.1,
H3P4, CFAP47, PFN1P8, POLDIP2, CTB-161M19.2, PARGP1, RP11-157L3.6, IGKJ2, NUPR2, RP11-100G15.10, DCAF8L2, RP11-1223D19.2, ACSM5P1, GS1-600G8.4, CALHM6, RP11-1223D19.1, MRPS31P4, RP11-250H24.2, STAC3, CCDC150P1, C16orf46, MYH1, TSSK2, OR7E12P, SLC30A5,
ULK4P2, SUGT1, FAM90A2P, MS4A15, ANOS2P, OR14A2, BP-2189O9.2, RP11-15B24.3, ADAD2, C1QTNF9, NEURL4, ERLEC1P1, PRM1, PDXDC1, ZFP90, SUGT1P3, AC023908.1, RP13-210D15.4, LIAT1, GOLGA8M, CDK3, PFN1P10, OR6F1, LBX1, ST7

Transcription factor: ZNF512 (zinc finger protein 512)
